Transcription factor: WRNIP1 (WRN helicase interacting protein 1)
Species: Homo sapiens
Database: TFLink, small- and large-scale evidence

Targets (1062):
DRG2, ZNF570, EMC10, TMPO, BTN3A2, NUB1, AP3M2, GAS1, CDK5RAP1, HSP90AB1, CDC42EP4, AIF1, AP4B1, ZSCAN9, GHRHR, ZNF581, ZFP36, STAT3, GLRX5, LMBR1L, VPS51, PPP1R10, PITHD1, SIRAL2, RSPO2,
SPON2, TSC22D4, TMEM230, RIN1, DUSP10, ZBTB4, TCF4, IFT56, TMEM63A, DUS1L, ZSWIM8, PPIP5K2, GRK2, EDC4, FIS1, TSR1, WNT10A, RANBP2, SLC38A2, RPL18A, INPPL1, THYN1, ZNF165, ANK2, EIF5,
THOC7, MAP3K5, ZNF331, NPLOC4, PPP1R21, EWSR1, DTX4, TATDN3, EPM2A, TCEA1, RRAGA, TPT1, SMIM12, NDUFC1, C2, TRA2B, XAB2, ZNF747, BCL2A1, ERGIC1, PPP1R18, TVP23B, VPS9D1, NUP54, UGGT1,
CCND3, PLEKHJ1, WDR74, SMARCA2, FNDC3B, DLG1, LRP4, SLC4A1AP, NDUFAF1, SNX8, TMEM167B, SCAND1, AURKAIP1, ELOC, PARP3, DMAP1, SGCA, PLEKHM3, PBRM1, NXT2, TET3, CD27, NDUFV1, CXXC1, COPS7B,
GOSR1, NCOR1, RIOX1, IDH2, SMG8, ABHD16A, SLC25A3, SLC12A6, NDUFAF5, GIMAP5, TXNDC17, COQ4, GNB2, BBS1, GTF3C2, INTS10, TSNAX, MBTPS1, LOXL3, DCUN1D3, CSTF2T, CCDC117, ITGB3BP, GLIPR1L2, ARPC5,
NDUFS7, WIPF1, PEX3, STRADB, FAM228B, SMARCD2, DNAJB12, ENDOG, MDP1, ILK, PREX1, SUGCT, TLN1, ZDHHC2, ANO10, ACBD6, SEPTIN2, GOLGA5, TSNAX-DISC1, AP3S2, NOTCH1, ALDOA, ATG4B, YWHAG, TIMMDC1,
HDAC11, FAHD1, CLK3, RBM5, DCP1A, HAVCR2, PCBP2, ESYT1, OASL, TAGLN2, TEFM, SAMM50, HEXIM1, ANKRD11, FBXO4, SEMA4C, SEC22B, SOCS7, CPED1, TMBIM1, TACO1, ZNF574, B4GALT4, ADAT2, MTF2,
NUMA1, CCNJL, BASP1, NR1H2, HUWE1, VAPA, SLC35B1, UBE2D3, MAN2C1, PSMD6, MBTPS2, LIMD2, TLE3, TMEM101, CHD2, LY75, SLC2A1, STIM2, OVCA2, NR6A1, RAB5C, IGHMBP2, AAR2, ZNF644, MRPS18B,
LSG1, GPRC5B, FBXO27, RPS7, POU2AF1, FLRT3, RPRD1A, SH3BP5, ATN1, NOL8, YWHAE, ATP5ME, SYMPK, ATXN2L, TLCD3B, PPP2R3B, KDM5C, APH1A, SUPT7L, PLXNC1, SRPRA, PRKAR1A, ZMYM1, ZC3H15, ANKRD40,
FRA10AC1, PIH1D2, GARIN5A, CKAP5, TRAF2, MRPL44, GNG5, EIF3F, OSGEPL1, DAPP1, FAM229B, POLDIP3, GLRX, MRPL21, POLR3B, ZNF425, NSA2, ANAPC2, KLC1, JMJD4, SERGEF, UBE2I, ZNF548, KLHDC10, SUB1,
ACAD8, NAA25, RPL41, KBTBD2, ARTN, MSL2, MILR1, PTRH1, ARHGEF2, RBM38, PARG, SLC33A1, NOP56, MLLT6, PDE6D, RNF216, MLH1, RSRC1, ADRM1, GPNMB, PIGL, GTF2I, CAPRIN1, ESS2, NME1,
ATXN7L3, U2AF2, RPL13, ZNF419, SLC35A2, UBA7, PLEKHG1, GET1, GFM1, GOLGA3, MBD6, LSM11, HIVEP1, IPO13, CIITA, BRD1, GRIK4, NDC1, RHOF, SELENOH, UBE4B, JMJD1C, ALG3, ZNF778, GUCD1,
SLC1A5, TMEM41A, CLTC, OSBPL3, AARS2, PITPNM1, FBXO31, CALM1, MCEE, GSTCD, MIDEAS, CLPB, CALM3, PLCXD1, AQP7, DDX47, WDR83, IFRD2, TRAF4, ANKRD39, OTUD7B, MTMR9, ZSCAN16, IL10RB, PKM,
SERBP1, SNX5, TCF7, ANKRD34A, RBM8A, DEPP1, CACNA1A, CALM2, GEMIN5, AXDND1, TMEM102, HOXB5, MAP1LC3B, ADAM28, TPP1, EIF4ENIF1, TXNIP, ZNF25, POU6F1, CGGBP1, DHX15, RAD54L, ALG10, ZDHHC20, ANKRD44,
ZC3H12D, NDUFS3, SGO2, RAB18, TRAF3IP3, YTHDF3, RGS5, TRBV13, SCN4B, CDK1, ZBTB40, ADNP, RAB1B, UQCC6, KATNB1, POU2F2, BAG6, HAGH, CHD1L, EHD1, INO80B-WBP1, ACO2, UBE3B, TRIP4, CENPA,
ERF, GNA13, MBTD1, CCAR2, RPS4X, VTA1, RNF41, ITGB7, PDGFRA, SRI, SATB2, BUB1, PIBF1, MTERF1, NSL1, DNAJC25, ETFB, DCLRE1B, RDH11, FBXO38, RNFT2, SAXO1, TARS2, KMT2D, WDR31,
FXN, FANCI, RGL1, XPNPEP1, ARHGAP22, MRPS12, CAPRIN2, PGAP2, CSNK1G3, ELMO1, RPL13A, SLC39A9, HCFC1, PHF5A, DYNC2H1, RAPGEF1, TOP1, SBNO1, IRF9, CDK6, KCNC3, KXD1, FBXO17, FUS, NOSIP,
ZMYM2, ATP13A1, SLC4A2, NUP155, C19orf48P, DOK1, RPL39L, NAA16, ATP2B4, NUP107, RELA, PDCD6, MPLKIP, ATP6V1G2-DDX39B, FXR1, IRF1, TSR2, MED23, GATC, CENPP, CFL1, DNM2, TBC1D19, KLF7, INO80B,
MRPL51, TMEM243, SLC39A3, MTOR, BNIP1, BSCL2, YIPF2, RARS1, DR1, DUSP11, NEMF, SLC25A23, NPM1, CAPN7, COPS5, XPR1, B2M, ZFP36L1, GGA1, DIAPH1, BLK, ATP13A4, PLAG1, H3C1, SH2D6,
BRF2, GLO1, RHBDD3, ZNF276, TMEM70, YTHDC1, ZNF384, LMBR1, RBM4, DDA1, PATL2, EGR3, BMS1, CREB3, SH3BP1, GTF2H4, DGKH, RPS14, LYSET, SLC4A5, TCP11L2, ZBBX, UBE3D, USP42, MBD1,
ADAP2, PSMD3, MPHOSPH10, GFM2, KIF18A, RPL7L1, TRMT10C, COMMD2, SNRNP27, SLC1A4, PTCH1, MRPL40, NDUFB1, HINT1, CENPU, INTS12, IRF2BP2, PELO, POMGNT1, CYTH1, ZFAND5, SEPTIN9, CSPP1, SSNA1, STX18,
PCDH1, ZNFX1, STX16-NPEPL1, EOGT, NFKB2, KANSL3, GEMIN8, CHEK1, MTRF1, KDM3B, TATDN2, PPP1R26, FUBP1, CARS2, KPNA6, RPS9, RRP15, P2RX5, ADAM15, FBXO28, MED16, IGHM, PSMF1, IFT38, TSPAN10,
CRIPT, LY9, SF3B6, NPDC1, LENG8, POFUT1, ALKBH1, FAM167A, VOPP1, NSFL1C, TLDC2, CCDC9B, METTL15, IMPDH2, CRK, TENT2, DLD, TMEM175, SF3A2, ITGA5, SMAD7, STT3A, CARD19, CPOX, TLL2,
OPA1, NME2, BANF1, CENPT, BCAS2, ARID5A, NFKBIL1, ING1, CD19, EEF1G, PRRT3, SLC30A6, MED15, NCAPD3, C1QTNF6, SLX9, CNTN2, MX1, C17orf75, BTG1, COPE, RAPGEF3, POLR1D, HLA-DQA1, RAD1,
TRDMT1, TUBE1, RBM14, KIAA1671, EIF3H, DHRS13, UBE2K, PHLPP1, MGME1, HSP90B1, MFGE8, ST6GAL1, PLCG2, SF3A3, BRIX1, TDG, ZNF337, H4C1, RNF44, RFC3, UTP18, EZH2, TMBIM6, DUSP7, PGM1,
MTMR2, STAG3, UTS2B, TPM4, EPM2AIP1, CD86, MTF1, KDM4C, STK17B, KIAA0753, CSK, LTV1, HLA-C, INVS, NCAPD2, LDAH, CAPS2, F12, DPP8, ZBTB22, NCBP2, ICAM1, MNAT1, UBE2C, RBM28,
HNRNPL, GLIS2, TBC1D10B, ZC2HC1A, RNF185, ARL8B, DNAJC7, HIRA, ALDH5A1, ACACA, SRGAP1, SAR1B, PPP1R3B, DOK3, SLC35A3, HNRNPAB, FBXL3, KBTBD4, THAP4, DNAH7, TSSC4, C2orf92, BORCS8, SET, MKRN2,
H3-3A, AAAS, HSCB, S1PR2, ATP2A2, TTYH2, WDR36, CXCR4, TMEM41B, POM121L2, DPP9, SUV39H2, PPP1R13L, CDKN1B, SCAI, PCLAF, VPS26B, INO80D, TLR1, NOP10, MLEC, CCNC, C12orf57, STK35, IKZF4,
BTRC, EIF4A1, UBE2L3, TUBB, OGA, RBBP5, TOP3B, UQCR11, ITGA1, EXOSC3, SMC3, PNRC2, GCA, EML6, DDIT3, SKIL, PET100, VARS2, VILL, HSPA8, HDLBP, ELP5, ERI2, CIB4, ASB1,
WDR83OS, CHCHD7, ZNF580, SULT2B1, CXXC5, PDCD7, KDM2A, ITGAL, C3orf38, FRMD4A, HNRNPM, TMEM242, PSMC2, RHOT2, ZCWPW1, FLYWCH2, COPS4, RNPC3, L3MBTL2, ATMIN, KLHL20, TFEB, TRPV2, ZNF408, ENOPH1,
SFPQ, ITPRIP, MRPS23, BORA, LYRM9, KRTDAP, MTERF3, C1orf54, GIN1, TSFM, ARHGDIB, PDSS1, IGFLR1, SLC38A6, ADISSP, TRMT5, TNIP2, CLIP2, DEF6, DSTYK, DEPDC5, APRT, STXBP1, MAPK14, PECR,
NARS2, PPP1R15A, PARVG, SGSM2, CRIP3, POLR2A, CA11, AGRN, ABHD5, VPS13B, SLC3A2, PES1, IRF2BP1, MYCBP2, SBDS, TAS2R14, KAT6B, CDK11A, FBXO34, CEP57, SNRPB, ESF1, PALM2AKAP2, MICU1, BABAM2,
DNMT1, ACKR3, POLR1G, SMG7, ZNF554, STX16, JUN, KCTD10, COPS2, IRF4, QRICH1, MRPS31, NEU3, SPINT2, DNAJB4, TTC16, CASP7, DHX33, PCNX4, NUTM1, CDKL1, PELP1, CENPBD1P, TRIM33, RFXANK,
CDKN2C, EIF2S2, ZNF827, ZFYVE1, HYOU1, PDE4A, PRRG2, MEF2B, RBKS, PARN, HLA-F, PIK3R2, IGDCC4, PTPN11, CNNM4, CHD8, ARF4, RRM1, MUS81, SETD5, PARP10, ATP6V1G2, TEDC1, CCNA2, ZNF20,
TRAK2, ZNF569, ZER1, MON1B, RNMT, HELQ, CDKN2D, ANAPC15, DPY30, GORASP1, RPL38, FOXRED1, CASTOR3P, VPS25, LIX1L, CDC73, NEK4, SLIRP, MDH1, RUNX3, PLK3, NKAPD1, CALCRL, ZBTB7B, LAS1L,
ELAVL1, SLC2A4, NFE2L1, FGR, RPL29, MRPL16, ZKSCAN8, C18orf21, RNF145, FLT3LG, CNBD2, GPR156, HSPA14, SRGN, SIAH1, TMEM128, RUVBL1, SCAP, CCDC28B, CUL2, CD8A, CLDND1, IPO4, FOXJ2, TMEM187,
RAVER1, FAAP20, LYRM1, NLRC5, DNAJC24, GRK6, AKAP8L, CHST12, C1RL, ABCD2, ZNF721, UBE2H, CHEK2, RIT1, ARHGAP1, FOXM1, RABEP2, RACGAP1, TNPO3, MRPS33, HMGB1, SNAP47, PTDSS1, UTP3, UTP23,
SLC44A1, NLRX1, EXD2, KNSTRN, BCL9L, TOR1AIP1, HNRNPDL, AGAP3, ORMDL2, NUP153, BRAF, MIEF2, IRF5, TMF1, DNAJC2, TBC1D4, SPRING, CIRBP, PRH1, UROD, CHIT1, PRR4, HDAC2, POLG, DDX18,
SLC27A5, GAPDH, UBE2M, POLD4, HINT3, CAMLG, ZNF461, GIPC2, INTS5, NDRG3, EHMT2, THRA, IGF2BP3, CSTPP1, PLEKHB2, SRSF11, MRPL11, NOLC1, AP4E1, FYN, TRIM28, EEIG2, RBM17, TRUB2, ATF3,
TRIM25, BANP, EIF5A, ZNF610, CPSF2, GZF1, MRPS18C, R3HCC1, TUT1, PLAGL2, RBM3, IFI16, TAF8, TMEM114, ZBED5, CDNF, HARS1, CWC25, METTL17, ABRACL, MEPCE, APOLD1, ARHGDIA, SPAG8, TSEN15,
HLA-DRA, CHSY1, RAB3D, SEPHS1, CNNM2, EIF1AD, RPS19BP1, INPP4A, LRP3, RSRC2, KCNN1, TNRC6A, NSD3, SLC37A2, VEGFA, NUP205, MYL5, SH3YL1, WDSUB1, YJU2, RIPK3, TNFRSF13C, KDM1A, HMGXB4, DNAJC25-GNG10,
PKIG, THAP11, SARS2, KGD4, ZDHHC8, NPR1, POLR3GL, WDPCP, RASSF5, ENPP3, PDCL3, FHIP1B, TIMM29, PUS10, TUBA1C, GCC1, SSBP1, ANKRD23, ZNHIT3, TIPARP, ATG5, NCSTN, ZBTB37, SIDT2, NUF2,
GPANK1, LSR, ARHGEF1, SH3BGRL3, NDUFS6, LTA4H, GBA1, ZNF268, COIL, COQ6, TNS2, PAXBP1
